Organism: Homo sapiens
Source: Enrichr library Rummagene kinases
Set type: gene sets mined from supplementary tables of open-access papers
Resource: https://rummagene.com/

Genes (38):
ARAF, AURKB, BCL6, BORCS8-MEF2B, BTG1, CBL, CD79A, CDKN1A, CIC, CUL3, DNMT3A, ERBB2, FGF12, FGFR2, FUBP1, GNAQ, HRAS, INPP4B, KDM5A, KMT2A, MAP2K4, MEF2B, MRE11, NFKBIA, NTRK1,
PARP3, PIK3C2B, POLE, PTEN, RAD51C, REL, SDHC, SMARCB1, SRC, TENT5C, TET2, TYRO3, XRCC2

Gene set: PMC10134333-CAM4-12-8445-s001.docx-0-AKT1 AKT1
Study: PMC10134333
